Organism: Homo sapiens
Source: Harmonizome dataset DisGeNET Gene-Disease Associations
Set type: disease
Association: gene-disease associations curated from genetic association studies
Measurement: genetic association by data aggregation from genome-wide association and other genetic association studies

Genes (61):
ADRA1A, ADRB3, CASP3, COL3A1, PARPBP, MET, PSAT1, TGFB1, LOX, SLC22A1, PTEN, ESR1, AGT, CNR2, POU2F1, MYL12A, GATA6, COL1A1, ELN, PPP1R14A, KLK3, SMAD3, TIMP1, BDNF, NOS3,
NPEPPS, IL1A, WWTR1, GABPA, MMP7, HIF1A, MECP2, NFE2L2, SOD2, IL1B, RPS27A, POU5F1, MMP1, PTGS2, OPTN, SLC5A2, AKT1, PROS1, CYP19A1, SLC22A3, TNF, TYRP1, NGF, NLRP3, NRP2,
HTR2A, KCNK2, DCN, VEGFA, LRIG2, BCL2L10, NRG1, CNR1, MYL12B, PLAG1, UBC

Gene list: Bladder Neck Obstruction
Link: https://www.disgenet.org/browser/0/1/0/C0005694
